Organism: Caenorhabditis elegans
Source: WormEnrichr library GO Biological Process AutoRIF
Set type: genes linked to the term through PubMed papers that mention both

Genes (15):
ark-1 bar-1 cog-1 egl-38 lag-2 lin-11 lin-12 lin-17 lin-18 lin-29 lin-39 lip-1 pax-2 puf-3 puf-5

Gene list: negative regulation of reproductive process (GO:2000242)
